# PD015169

Organism: Homo sapiens
Source: Probes & Drugs

Targets (5):
- HSD17B10 (hydroxysteroid 17-beta dehydrogenase 10): biochemical pActivity 4.4
- NFKB1 (nuclear factor kappa B subunit 1): biochemical pActivity 8.2
- NFO: biochemical pActivity 5.9
- QPCT (glutaminyl-peptide cyclotransferase): biochemical pActivity 4.52
- QPCTL (glutaminyl-peptide cyclotransferase like): biochemical pActivity 4.1
